Organism: Homo sapiens
Source: miEAA, miRPathDB GO Biological process mature

microRNAs (1):
hsa-miR-4313

microRNA set: determination of left/right asymmetry in lateral mesoderm
